alkylglycerone-phosphate synthase activity
Mus musculus, Gene Ontology annotations

Catalysis of the reaction: 1-acyl-glycerone 3-phosphate + a long-chain alcohol = 1-alkyl-glycerone 3-phosphate + a long-chain acid anion.

Identifier: GO:0008609
Parent terms: is a transferase activity, transferring alkyl or aryl (other than methyl) groups
Aspect: molecular function
Evidence codes: EXP inferred from experiment; IBA biological aspect of ancestor; IEA electronic annotation; ISO sequence orthology; ISS sequence or structural similarity

Genes annotated directly (1):
- Agps (alkylglycerone phosphate synthase): enables, EXP PMID:6833249; IEA; ISO; ISS; 1 more
